positive regulation of pre-miRNA processing
Sus scrofa, Gene Ontology annotations

Any process that activates or increases the frequency, rate or extent of pre-microRNA processing.

Identifier: GO:2000633
Synonyms: positive regulation of miRNA maturation; positive regulation of pre-microRNA processing
Parent terms: is a positive regulation of miRNA processing; is a regulation of pre-miRNA processing
Regulates: positively regulates pre-miRNA processing
Aspect: biological process
Evidence codes: IEA electronic annotation

Genes annotated directly (1):
- TRUB1 (TruB pseudouridine synthase family member 1): involved in, IEA
